# protein prenylation

Organism: Candidozyma auris
Source: Gene Ontology annotations
Aspect: biological process
Evidence codes: IEA electronic annotation

The covalent attachment of a prenyl group to a protein; geranyl, farnesyl, or geranylgeranyl groups may be added.

Genes annotated directly: acts upstream of or within, IEA (4):
B9J08_001994, B9J08_005531, CJI97_002185, CJI97_005612

Identifier: GO:0018342
Synonyms: protein amino acid prenylation
Parent terms: is a protein modification process; is a prenylation
